TNNI3K (TNNI3 interacting kinase)
Homo sapiens, KEA3, PhosphoNetworks.rawKSI library

Content: substrates found on protein microarrays (PhosphoNetworks)

Substrates (250):
SLX4, PRDM10, XPA, CBX1, CIMAP2, TCEAL6, SYNJ2, SP100, MAGEB6, MLX, ANXA6, ZNF81, CTTN, DAXX, MEOX1, CCM2, EXOSC5, MISP, STIP1, BCOR, TAGLN2, TOX, IRF3, CRIP2, NAP1L1,
PAXBP1, MAGEA12, VHL, SSX2, SSX3, ZHX1, ZMYM5, RBM46, ZRANB2, SMC3, BAX, TRIM29, RGS14, SRA1, ATF1, TERF2IP, PDLIM4, KHDRBS2, HAGH, EVX1, C1orf94, RBPMS, TAF10, ASAP3, KCNIP2,
POP7, NFATC3, CSDE1, MDM4, POU6F1, MIS18BP1, RCHY1, TSC22D4, SCML1, WDR45B, TERF1, PRDM5, PSMA6, UTP18, LMX1B, ARFGAP2, JADE1, CCDC40, DDX42, PHAX, TREX1, LARP4, PDC, HLCS, PRKAR1A,
PUM1, SPEG, CSRP1, CNOT2, LUZP1, SHC3, ARID3B, MLF2, AK2, PITX1, MDM2, RHOXF2, ARAP1, EEF1B2, MNAT1, ZNF280D, CFL2, ABI2, NMRAL1, DHX29, ZNF428, FBP1, FOXP4, SMUG1, LAS1L,
SCML4, PSMA8, PRPF8, DDX50, SUFU, URI1, MYRF, YWHAE, XRCC1, E2F7, PPIE, MAGEA9, TRIP6, STUB1, RGCC, ZYX, NDUFB4, MATR3, FOXN3, ERF, PPP1R8, LOXL1, BMAL1, SMARCC2, NPM1,
UBXN1, ZMYM3, NELFE, XRCC4, SSX4, CNOT6, PCM1, ASAP2, SMAP2, TRIM24, TTF2, PDLIM5, RBM19, SAFB2, SPAG7, TBC1D10B, ETFB, DDX39A, CBFA2T3, EXOSC7, NCBP2, NFATC4, ZCCHC14, HCFC2, CUEDC2,
CIAO1, MBNL3, LZTFL1, TOMM34, BAD, TEAD3, HSPA2, HSPA1L, RBM17, YWHAH, CSTF2T, SNUPN, ZDHHC5, HCLS1, ARL6IP4, GPBP1L1, PPP1R13L, EIF4ENIF1, SMARCAD1, CEP43, NASP, EIF4H, ATXN3, CSDC2, TFAP2C,
LINC00471, DFFB, MAGEA6, NECAB1, RXRG, GATA3, SRSF1, KHDC4, IKZF1, CCDC25, TBC1D22A, NAB2, ERCC6L, RUNX1T1, HIRIP3, EZH1, CAMKK1, LIG1, TRIM26, ZCCHC8, FIP1L1, ARID3A, PRDX5, NAP1L5, SRRM3,
KCNIP4, NRIP2, HNRNPK, TRIM28, R3HDM2, RABL3, DNAJB2, LRRFIP1, ASPSCR1, RUVBL2, PAGE4, NUP35, ATF6, ACAP2, RBBP5, FHL2, METTL3, TBR1, TRIP10, BTBD1, CHGB, UBE2K, SAP30BP, GAS7, RLIM,
CSRP3, PQBP1, MDFI, CPTP, ZHX3, RBM3, ZSCAN32, ZSCAN20, DYNC1I1, GEMIN2, ZC3H7A, ZNF765, CBL, ANKS1A, U2AF1, KCNIP1, LZTS3, GPBP1, EP400, LIMA1, SARS1, CENPS, NUP133, NUP107, PKM
